Disease: hypogonadotropic hypogonadism 22 with or without anosmia
Species: Rattus norvegicus
Database: Alliance of Genome Resources disease annotations
Description: A hypogonadotropic hypogonadism that has material basis in homozygous mutation in the FEZF1 gene on chromosome 7q31.
Identifier: DOID:0090081
Synonyms: FEZF1-RELATED CONDITION; HH22
Parent terms: is a autosomal recessive disease; is a hypogonadotropic hypogonadism; is a Olfaction Disorders
Evidence codes: IEA electronic annotation

Associated genes (1):
- Fezf1 (Fez family zinc finger 1): implicated via orthology, IEA based on FEZF1 (Hsa)
